Organism: Homo sapiens
Source: Probes & Drugs

Targets (23):
- CYP2D6 (cytochrome P450 family 2 subfamily D member 6 (gene/pseudogene)): biochemical pActivity 4.7
- ABCB11 (ATP binding cassette subfamily B member 11): biochemical pActivity 4.51
- HTR1A (5-hydroxytryptamine receptor 1A): agonist, partial agonist; biochemical pActivity 8.7; cellular pActivity 8.1
- ADRA2B (adrenoceptor alpha 2B): biochemical pActivity 6.0
- ADRA1A (adrenoceptor alpha 1A): biochemical pActivity 6.47; cellular pActivity 6.64
- ADRA1D (adrenoceptor alpha 1D): biochemical pActivity 6.47; cellular pActivity 6.64
- ADRA2A (adrenoceptor alpha 2A): biochemical pActivity 5.55
- CYP1A2 (cytochrome P450 family 1 subfamily A member 2): biochemical pActivity 4.5
- CYP2C19 (cytochrome P450 family 2 subfamily C member 19): biochemical pActivity 6.2
- DRD2 (dopamine receptor D2): biochemical pActivity 6.96; cellular pActivity 5.91
- DRD4 (dopamine receptor D4): biochemical pActivity 5.75
- LEF: biochemical pActivity 4.9
- HTR6 (5-hydroxytryptamine receptor 6): cellular pActivity 4.78
- ALDH1A1 (aldehyde dehydrogenase 1 family member A1): biochemical pActivity 4.75
- HTR7 (5-hydroxytryptamine receptor 7): cellular pActivity 5.85
- ADRA1B (adrenoceptor alpha 1B): biochemical pActivity 6.66
- HTR1B (5-hydroxytryptamine receptor 1B): biochemical pActivity 4.3
- ADRA2C (adrenoceptor alpha 2C): biochemical pActivity 6.0
- DRD1 (dopamine receptor D1): biochemical pActivity 4.92
- HTR2A (5-hydroxytryptamine receptor 2A): biochemical pActivity 5.12; cellular pActivity 4.82
- DRD3 (dopamine receptor D3): biochemical pActivity 5.92
- HTR2B (5-hydroxytryptamine receptor 2B): biochemical pActivity 5.0
- HTR2C (5-hydroxytryptamine receptor 2C): biochemical pActivity 5.0

Compound: IPSAPIRONE
